ventricular cardiac muscle cell action potential
Canis lupus familiaris, Gene Ontology annotations

An action potential that occurs in a ventricular cardiac muscle cell.

Identifier: GO:0086005
Parent terms: is a cardiac muscle cell action potential involved in contraction
Child terms with annotated genes: membrane repolarization during ventricular cardiac muscle cell action potential (10)
Aspect: biological process
Evidence codes: IBA biological aspect of ancestor; IEA electronic annotation

Genes annotated directly: involved in, IBA; IEA (7):
- A0A8I3P4I4
- A0A8I3PYI8
- KCNE2 (potassium voltage-gated channel subfamily E regulatory subunit 2)
- KCNE3 (potassium voltage-gated channel subfamily E regulatory subunit 3)
- KCNE5 (potassium voltage-gated channel subfamily E regulatory subunit 5)
- SCN3B (sodium voltage-gated channel beta subunit 3)
- SNTA1 (syntrophin alpha 1)

Genes annotated directly: involved in, IEA (4):
- KCNQ1 (potassium voltage-gated channel subfamily Q member 1)
- SCN5A (sodium voltage-gated channel alpha subunit 5)
- KCNH2 (potassium voltage-gated channel subfamily H member 2)
- PKP2 (plakophilin 2)

Further genes annotated to more specific terms (3):
KCNJ8, SCN2B, DLG1
